# positive regulation of plasma cell differentiation

Organism: Sus scrofa
Source: Gene Ontology annotations
Aspect: biological process
Evidence codes: IEA electronic annotation

Any process that activates or increases the frequency, rate or extent of plasma cell differentiation.

Genes annotated directly (2):
- DDRGK1 (DDRGK domain containing 1): involved in, IEA
- XBP1 (X-box binding protein 1): involved in, IEA

Identifier: GO:1900100
Synonyms: up regulation of plasma cell differentiation; up-regulation of plasma cell differentiation; upregulation of plasma cell differentiation
Parent terms: is a positive regulation of immune effector process; is a positive regulation of B cell differentiation; is a positive regulation of immune response; is a regulation of plasma cell differentiation
Regulates: positively regulates plasma cell differentiation
